Set: TG(20:2n6/18:1(11Z)/22:4(7Z,10Z,13Z,16Z))
Species: Homo sapiens
Database: Harmonizome dataset HMDB Metabolites of Enzymes
Link: http://www.hmdb.ca/metabolites/HMDB53385
Set type: metabolite
Association: protein-metabolite associations by manual literature curation
Measurement: association by literature curation

Genes (34):
- DGAT2 (diacylglycerol O-acyltransferase 2)
- CD36 (CD36 molecule (CD36 blood group))
- CPT1A (carnitine palmitoyltransferase 1A)
- LIPE (lipase E, hormone sensitive type)
- APOA5 (apolipoprotein A5)
- P4HB (prolyl 4-hydroxylase subunit beta)
- LIPC (lipase C, hepatic type)
- CETP (cholesteryl ester transfer protein)
- MOGAT2 (monoacylglycerol O-acyltransferase 2)
- PNLIPRP1 (pancreatic lipase related protein 1)
- LIPF (lipase F, gastric type)
- PLB1 (phospholipase B1)
- LPL (lipoprotein lipase)
- MOGAT3 (monoacylglycerol O-acyltransferase 3)
- CEL (carboxyl ester lipase)
- MOGAT1 (monoacylglycerol O-acyltransferase 1)
- LIPG (lipase G, endothelial type)
- CES1 (carboxylesterase 1)
- APOB (apolipoprotein B)
- PNLIP (pancreatic lipase)
- PNLIPRP2 (pancreatic lipase related protein 2 (gene/pseudogene))
- PNPLA4 (patatin like domain 4, phospholipase and triacylglycerol lipase)
- SLC27A1 (solute carrier family 27 member 1)
- LIPA (lipase A, lysosomal acid type)
- CPT2 (carnitine palmitoyltransferase 2)
- APOE (apolipoprotein E)
- APOC3 (apolipoprotein C3)
- APOA4 (apolipoprotein A4)
- MTTP (microsomal triglyceride transfer protein)
- APOA1 (apolipoprotein A1)
- PNPLA3 (patatin like domain 3, 1-acylglycerol-3-phosphate O-acyltransferase)
- CPT1B (carnitine palmitoyltransferase 1B)
- MGLL (monoglyceride lipase)
- DGAT1 (diacylglycerol O-acyltransferase 1)
